respiratory electron transport chain
Homo sapiens, Harmonizome dataset GO Biological Process Annotations 2023

A process in which a series of electron carriers operate together to transfer electrons from donors such as NADH and FADH2 to any of several different terminal electron acceptors to generate a transmembrane electrochemical gradient. (Gene Ontology, GO_0022904)

Link: http://amigo.geneontology.org/amigo/term/GO_0022904
Set type: biological process
Association: gene-biological process associations from curated gene annotations
Measurement: association by literature curation

Genes (15):
ETFRF1, ETFA, ETFB, SLC25A22, SDHA, MTCO2P12, SLC25A12, SLC25A51, UQCRFS1, ETFDH, NDUFA5, SDHB, SLC25A13, SLC25A18, PPARGC1A
